# neuron projection regeneration

Organism: Mus musculus
Source: Gene Ontology annotations
Aspect: biological process
Evidence codes: IBA biological aspect of ancestor; IMP mutant phenotype; ISO sequence orthology

The regrowth of neuronal processes such as axons or dendrites in response to their loss or damage.

Genes annotated directly (6):
- Ulk1 (unc-51 like kinase 1): involved in, ISO
- Bdnf (brain derived neurotrophic factor): involved in, ISO
- Ptprf (protein tyrosine phosphatase receptor type F): acts upstream of or within, IMP PMID:11438588
- Gfap (glial fibrillary acidic protein): acts upstream of or within, IMP (occurs in neuron; occurs in sciatic nerve) PMID:16988027
- Adm (adrenomedullin): involved in, ISO
- Omg (oligodendrocyte myelin glycoprotein): acts upstream of or within, IMP PMID:18692574 | involved in, IBA

Further genes annotated to more specific terms (31):
- Nefh (neurofilament, heavy polypeptide)
- Erbb2 (erb-b2 receptor tyrosine kinase 2)
- Chl1 (cell adhesion molecule L1-like)
- Isl1 (ISL1 transcription factor, LIM/homeodomain)
- Apoa4 (apolipoprotein A-IV)
- Mapk8ip3 (mitogen-activated protein kinase 8 interacting protein 3)
- Mtr (5-methyltetrahydrofolate-homocysteine methyltransferase)
- Dhfr (dihydrofolate reductase)
- Dag1 (dystroglycan 1)
- Jun (Jun proto-oncogene, AP-1 transcription factor subunit)
- Jak2 (Janus kinase 2)
- Folr1 (folate receptor alpha)
- Bex1 (brain expressed X-linked 1)
- Rtn4rl2 (reticulon 4 receptor-like 2)
- Ctnna1 (catenin alpha 1)
- Nrep (neuronal regeneration related protein)
- Cspg5 (chondroitin sulfate proteoglycan 5)
- Enpp1 (ectonucleotide pyrophosphatase/phosphodiesterase 1)
- Cntf (ciliary neurotrophic factor)
- Apod (apolipoprotein D)
- Mag (myelin-associated glycoprotein)
- Fas (Fas cell surface death receptor)
- Bcl2 (B cell leukemia/lymphoma 2)
- Lamb2 (laminin, beta 2)
- Tnc (tenascin C)
- Ptn (pleiotrophin)
- Tspo (translocator protein)
- Nefl (neurofilament, light polypeptide)
- Matn2 (matrilin 2)
- Mmp2 (matrix metallopeptidase 2)
- Map1b (microtubule-associated protein 1B)

Identifier: GO:0031102
Parent terms: is a regeneration; is a neuron projection development; is a cellular response to stress
Child terms with annotated genes: axon regeneration (28); dendrite regeneration (3)
